# periventricular stratum of r2Ve

Organism: Mus musculus (genes given as human orthologs)
Source: Harmonizome dataset Allen Brain Atlas Adult Mouse Brain Tissue Gene Expression Profiles
Set type: tissue
Association: gene-tissue associations by differential expression of gene across tissues
Measurement: gene expression by in situ hybridization

High expression (1054):
CHGB, CD2AP, RFTN2, VEGFC, NDUFAF4, KRTDAP, EIF2AK1, LPO, MOK, PCK1, POU4F2, TRIM14, ZNRF2, SYPL2, METTL16, HMGXB4, CABLES2, TK1, IPO8, MYOM2, ZFTRAF1, RBAK, ANKIB1, COG7, POLR1E,
ANKS1A, VIPAS39, CUL5, PNKP, PRMT9, LOXL2, WDFY2, LRRC8A, ZNF585A, SIRT2, PREB, ZFP41, TCAP, NDUFS6, CBLC, HIGD1B, PTH, C1orf162, ACAT1, WDR59, TPT1, C6orf120, NAT9, BAX, AP5Z1,
FSAF1, TULP1, RNF133, ORAI3, LRIF1, MBNL2, HNRNPH2, INKA1, TCHP, SOCS4, PROX2, CWF19L2, LPAR4, SLC10A6, ATP1A4, LRRC59, LRIG2, NCBP1, ADGRA3, UFM1, FRAT2, PIDD1, LRRC1, NUP37, ALKBH2,
TOP1MT, BLNK, TMEM98, KIF1C, CFAP263, NOL12, CATSPER2, JPT2, ASXL1, ZDHHC3, DOK7, LTBP3, SMIM8, LAMTOR4, PKD2, GTF2B, F5, FAP, ID3, HSD17B12, ZNF354C, NMUR1, ZNF454, ACSS2, TMEM151B,
BMPR1A, CCT3, MCM7, RCBTB1, RILP, TSEN15, IL2RA, CROT, PTTG1, EIF2AK4, LRFN4, RYR1, ZMAT1, S100A8, SAMD4A, TIFA, GPR119, MGMT, PIF1, LRRC10B, IKZF2, SUGT1, SETD7, NDUFB3, GUCY2F,
CTNNA1, DTX1, GOLIM4, TMC7, CRB2, KAZALD1, FAM227B, VAX2, PCDHB11, CHCHD10, IRX3, CFAP65, TREML2, NR0B2, SRARP, IBA57, FBXW8, TMEM240, F13A1, SOWAHB, GRIN1, PALS1, MRPL4, BCL2L15, PLA2G12A,
OTUD4, ADAM2, SIAE, FDXACB1, PCID2, EMX2, GPX7, NR6A1, TRPC7, MUCL3, TGFBRAP1, PEAR1, RPP14, CD164L2, SYPL1, HNRNPA2B1, ADAMTS4, ELOVL5, NOB1, MARVELD3, GBGT1, TRABD, SKIC2, VARS2, GP2,
ZFAND1, MYO1D, IL12RB2, ZFP91, LRP2BP, CCDC159, PROCR, BBS2, LAPTM4A, SLC30A9, SLC25A20, PPP1R14B, TMEM26, TOM1L2, ETNK2, SLC35E3, TEN1, MIB2, KIAA1191, DUSP12, TMEM242, CENPB, HCFC1R1, JHY, DIP2A,
IFT172, P2RY1, SCFD2, S100A1, IL17F, SELENOP, ZNF12, JMJD6, PCF11, GAS2, OCLN, TBCB, GFER, APP, STX1B, ZFYVE1, TSC1, ZNF274, ARL3, KLHL9, ZFP62, TPRA1, SMAD7, MYH4, ACYP2,
PTAFR, EFCAB14, CERS2, BCAN, XAF1, ADGRA2, FBXO40, STK24, RNF24, TXN, PCOLCE2, IDH3G, PRR15, COQ9, S1PR2, ACVRL1, ATP6V0A4, CASS4, TBC1D9, SNX14, ARL1, NGDN, PDE6H, ADGRF3, IDE,
RAB10, MKKS, APOL2, ESAM, MAGEA10, TOMM40L, TBATA, LIAT1, PACS2, FKBP8, VAMP7, NQO2, KLK6, NAALAD2, PAN2, HP, SEPHS2, PLEKHH1, EIF2S3, CCND3, MDGA1, ZBBX, SLC12A2, FAF1, CA7,
YEATS2, FLVCR1, RAB3IL1, ST8SIA1, CASQ1, IKZF5, IL6ST, DMC1, SYNE4, IFT88, DRC3, CHP2, TMEM94, PKLR, GNA14, DENR, CDS1, CAPRIN1, ADAP2, FLI1, CDK6, DBI, ANKH, WSCD1, PID1,
IQSEC3, HCCS, HELB, PRXL2C, SLC25A31, ARMH1, GLP2R, PPP2R2D, MOBP, RSBN1, RAD23A, RNASEL, PTGIR, JMY, APOE, HDX, OR8I2, TMEM255B, ZNF551, EIF3J, RRAGB, PLCD4, MAP2K6, KLF12, MECR,
TTC21B, ZNF691, ATP6V1G3, NUP42, TAF1C, ANKRD9, FBN2, P2RX4, CRYAB, RPUSD4, PKD2L1, DDA1, GEN1, GGACT, ZNF8, NHLRC2, HIF1AN, ESRRB, ELMO3, CCDC25, NECTIN4, ADPRHL1, TDRP, CSAD, LOXL4,
AMOTL2, GGA2, AK8, TMEM50B, H2AJ, LTBP4, EGFL6, TMEM256, ACSM3, EPAS1, PAX5, SDHA, DNAJA4, HOXA5, SLC22A8, RASA4, CYP4A11, DCST1, HADHA, GATM, ZSWIM4, SPAG8, ABHD3, ERBB3, DCTD,
ATP5MG, HINFP, CARD9, UNC13D, KMT2B, CDH3, FN1, RASSF8, CST8, TMEM186, TAS2R40, CCDC146, ADGRG2, IPO7, ANGEL2, EFS, ZNF212, CLEC12B, UBXN2B, PI4K2A, DLGAP5, P2RX5, THSD7A, PLA2G4E, PDCD10,
NDRG1, COMMD7, ODAD3, NEURL3, CCL20, WDSUB1, NDUFA5, IL11RA, ARMC7, UNC45B, ATP5PO, DELE1, MED23, ZNF688, GPR45, GOT1, DDX17, SPARC, GM2A, CD37, WNT11, ZNF217, RNF217, TTYH2, ORMDL2,
PRRT3, LOC101928991, THG1L, BACE1, MMP20, GSTO1, HAO1, PTCD3, ANAPC11, RANBP10, ZNF48, ODAD4, C14orf39, MTSS2, CCNO, PHPT1, CCDC177, PHACTR3, PLSCR3, RSPO4, ZDHHC9, TNNI2, MOB1B, FBLN5, CTNNAL1,
QKI, RNF20, BOD1L1, SLC38A1, PSAT1, TNF, KASH5, XAB2, NUP85, ATP12A, CCR1, OGDHL, PRXL2A, TAS2R39, ARL13B, CFAP126, LRIG3, MLLT1, ELOVL7, CES3, CARD11, NRXN1, CDC42BPG, CCDC121, TRPM7,
DLAT, DNLZ, NEK4, WDR36, SRPRA, NID2, RAD54L2, F9, SKA2, MEN1, ACADSB, GUSB, TSACC, DIPK1C, ANXA9, FNDC8, TIMM8A, PYROXD1, MFAP1, PDS5B, POLR2K, GNPDA1, MYF6, CFAP141, SERINC3,
MAPK14, CBX4, SOS1, CYB5R1, EHD4, STK35, RBM46, KRTAP13-2, SASH1, OTC, PABIR1, FZD9, NUP153, OLFML1, PROSER1, MYDGF, TRIM17, SERPINB12, FAM162A, ACTL7A, BCAT1, PNPLA3, CENPU, N4BP3, DNMBP,
NEDD1, LAMTOR2, ZBTB26, SORBS3, ABTB2, TBXA2R, BRF1, ARMCX2, GNB5, FAM234A, DAZ2, SERPINB1, TSLIG1, MFRP, SECISBP2L, NDUFV2, ARSA, KRT34, C5AR1, FADS6, XPO4, ZNF780A, CPED1, NDUFS3, ETHE1,
UBE4B, ERLIN2, SOX10, SKP1, MEDAG, KIF5B, CDCA5, TRIM47, TSNAXIP1, CYP2S1, ANLN, RINT1, PGAP6, FA2H, AIFM1, NCAPD2, PHF12, PABPN1L, OIT3, ZFYVE26, IP6K3, SLC45A4, SIRT5, IQUB, CMC1,
TAX1BP1, DUSP13B, LDLRAP1, UBXN10, CYBC1, CNOT11, ANXA5, COL8A2, ACADVL, SDF2, ANKRD13C, CA14, DNAJA2, NKAIN1, TMX2, COX10, NOL8, IGFBP7, SNORC, MDH1B, MIF4GD, ZMYND10, TRAF3IP3, CCDC14, F2RL3,
DAAM2, CST9L, TLCD3A, ALS2CL, ICMT, RDH5, GPR61, ABHD8, ANGPTL2, MOG, EIF4G3, ZNF208, PARP12, GCKR, APBB3, RHOQ, C3orf38, CCR3, KIAA1614, GPR39, PRELID2, LRRC20, GMNN, SLAIN2, HDAC1,
HSPD1, FBXO46, DMRTC2, CFD, BEST1, GLMN, TMEM267, ADAM30, INTS1, WLS, TATDN1, GLTPD2, FKBP9, PGM3, KCNJ10, TPCN1, KRT36, IREB2, ZNF175, SLC6A17, FUT9, IFT52, SLC25A3, RAC2, DAAM1,
NRM, UTRN, NDE1, ZRANB3, SIX3, DBNDD2, STK36, DHRS9, DPF3, NOG, CDKN2AIP, WDR89, BRSK1, DCLRE1A, THOC1, UNC5B, PSCA, GPR68, RHOBTB3, CPM, NHERF2, C5orf52, IMPG2, ACY3, LYAR,
CEP295NL, C15orf61, FBXW5, GBF1, FNTB, FBXO36, PYCR3, MROH1, LSM11, SMOX, GLDN, MRPS2, C14orf93, FSCN2, ZNF605, ZNHIT6, BOLA3, ENDOV, SVIL, CCDC126, MAP7D1, FOXO3, CLIC4, POMGNT2, DPY19L4,
POLR3GL, LSAMP, GJC3, DHX34, TMEFF1, WDR11, SYT3, GIMAP1-GIMAP5, SUPV3L1, NOP10, TMCC2, SLC12A9, RAB38, DCAF12L2, TBC1D1, SRGAP1, FBXO16, RND3, LTV1, LRRC14, PDHX, SEC14L3, S100A16, TRAF2, SLC20A1,
STAP1, RALGDS, MTA3, BCO1, TAF4B, NFASC, DAD1, INO80C, VPS9D1, NAALADL2, LCP1, GRIN2D, HPS4, CAD, IRX2, TNFSF12, TOR1B, SCUBE2, PDCL, PPP1R14A, STAC2, BDH2, AGTR2, PROKR2, KCNG4,
IL12B, INPP4A, AP4B1, GSTM5, PRSS38, ARHGEF19, ANKFN1, CDK8, GJA3, TMEM25, KRT5, PRPS2, DNAJC19, TUBA1B, MPND, INTS2, NXPH4, EZR, RPGRIP1, FAIM, PRRG2, GREB1L, SVEP1, NIPAL1, PCDHGB5,
C9orf50, LMTK1, CCT8L2, CGRRF1, SLC31A2, GCM1, LIF, ZNF322, TNXB, SP6, CHCHD7, ENPP6, LSMEM1, LRRC58, HELQ, TLE6, ZCCHC4, CUL3, INMT, NELL1, SBNO1, PGPEP1, PTGFR, NHLRC3, RHOT1,
CARD19, ITGB1BP2, PPP1R1B, RBMX, GAL3ST2, JKAMP, GP1BA, MAG, NDUFB6, TPP2, GOLT1A, CEP76, OLIG2, RTTN, ZYG11A, PIK3R6, DUSP23, GMPR2, GSN, GJA8, IQSEC1, SLC4A5, ZNF317, LIFR, LAG3,
GLTP, SPTA1, MISP, DDX20, BANF1, ANKRD34B, SLC16A1, GARIN1B, STOML2, R3HCC1L, USP35, ELOA, MAT1A, C11orf97, UBAP1, CYTH3, BAZ2B, ARPC5L, DAZAP2, ARIH2, DDT, LRRC18, SMCR8, FAM91A1, ZBTB37,
CABP7, COL18A1, SLC25A13, RGCC, ACOX2, CLDN11, ANKRD40, SMYD4, POP5, PMP22, SLC9A1, HADHB, GRXCR1, HAS3, COL5A3, NR1I3, KLHL26, PIGM, KCTD8, SEPTIN2, TPCN2, GRIN2C, TEKT1, ARMH4, KRT80,
CANX, KERA, EPPK1, ESRRG, ATF1, ACER2, SNPH, SERF2, GID8, BCL2L1, MYADML2, CACNG7, TTC39B, GRIK4, CYP27A1, PEX13, SRP54, SORL1, NFE2, SAP130, NAPG, UNC119B, RGL2, ACBD5, WWC2,
PIK3C2B, SLC24A5, ZNF521, NINJ1, DHH, TOGARAM1, SNCB, MTREX, SDR9C7, HEMK1, ATP1A2, NDUFC1, NIBAN2, TDRD9, SHB, VPS37C, POMC, PDE6D, BZW2, TEDC2, S100A3, GPR150, TXLNA, SAT1, SYNDIG1,
STEAP1, SV2A, RARRES2, ITGB3BP, PPY, TMPRSS12, PPM1J, KCNE2, CEP192, DDX56, DNAH12, ADIPOR2, CCR5, PRKCD, PABPC1, MRPL17, CA2, COX6A1, TTR, PVALB, FAM219B, LAMP1, INPP5J, GRID2, B3GNT4,
ST3GAL2, SLC25A33, S100B, TMEM86A, BCL2L11, ARAP1, AK3, ANKAR, TMEM63A, GSS, RNASE11, MPPED2, SCRN2, TUSC1, DRAP1, OCA2, AFG3L2, KCNK7, EFHC2, SEC11C, CD81, R3HDML, FCMR, ALPK2, PGC,
MAPK15, SLC22A14, GOLGA1, EPPIN, LONP2, BFAR, GUCA2A, RBM8A, ETFRF1, AIRE, PHLDB1, DNAH7, FAM120A, RDH11, UNC80, TRPS1, SCYL1, TBC1D22B, TERF2IP, HEXIM1, TAF3, GTPBP3, SH2B1, CFAP57, DNM3,
ACTC1, MAPK13, ACOT2, EXOSC6, ATP13A4, CXCR6, ZC2HC1A, LRP5, CDYL, STXBP4, AMDHD1, KLHL38, CHCHD2, FOXP3, PRDM14, DGLUCY, NDUFV1, CASQ2, CCDC158, EXOC2, PKN3, LMF1, IZUMO1, PLCH2, COX6B2,
C6orf47, MTUS2, ASIC1, RNF126, FRMPD1, HMOX1, RDM1, SARM1, HAPLN2, PPP2R1B, TEX22, PLPP5, TNR, NUDT13, CLTB, PARPBP, MROH7, ECH1, GPANK1, MAD2L1BP, ANKRD53, PLP1, OR4C45, RIPK2, CISD3,
FLT3, SERTAD1, KCNQ1, NEO1

Low expression (543):
CHMP6, BORCS5, OR6N1, GTF2A2, PDYN, MYO3B, IGF1, SMCO1, BPIFB4, FXYD7, HYAL1, PTX3, SSPN, HAUS2, ART1, HSPA2, SUSD2, PRRC2B, TRHDE, PRKG2, PODNL1, OCIAD2, RHBDD1, CHSY1, GATA5,
TMEM132D, IGSF6, NPY, SOX6, CXCL2, USP12, THUMPD1, CLEC4M, EEF1B2, PPP6R3, RBM12B, STX1A, MVP, RPS6KA6, DCX, AMT, TMLHE, OTULINL, FABP4, RNF151, TMEM229A, TRIM27, TMEM74, ITGB1, CPNE8,
FCGR2B, PLEKHF2, AARSD1, FLRT3, RFX1, OR13C8, ZHX1, CCDC116, SP4, THNSL2, ANKRD39, USP19, ALOX12, PPP1R14C, ZAP70, UBE2K, MTMR6, ATP6AP1, WNT8A, ADAM17, ARL6, MED7, ADAMTS9, BRCA2, TAS1R1,
MCFD2, PMS1, CISH, GRM7, PLCZ1, PRKAR2B, LTF, GPR4, PROK2, SREBF2, DUSP2, LSM10, C6orf62, ERC2, PTPN1, FCHO2, PELI1, UTS2B, POU5F2, FERMT2, ZNF512B, UBALD1, YIPF5, ANO2, SPACA3,
ARPC3, NME3, NT5DC1, KPNA7, CHAC1, PTP4A3, RNASE9, BDNF, SNU13, TRIM39, ALKBH8, TRARG1, ARSK, FOXA1, BATF2, NSD3, ARHGEF17, SFRP4, PLEKHA3, CWC15, GORASP2, SETD2, TMEM138, CREB3L1, SMARCA4,
COLEC10, CCNE2, PREX1, KAT8, AP2A2, PPEF1, KPNB1, DCAF7, PRPF18, MMP11, GABPA, SPRN, SPMAP2, ALX4, LIMS1, CD3D, TNFSF13, ABCB11, AFM, ANKRD34C, SPRED3, ZNF711, RRAS2, ATG9B, THAP2,
YJU2, ATP6V0A2, WDR4, EGLN3, C2CD4A, MIOX, RNF111, TIMP2, CALML5, TBX3, NIN, VPS11, RSPO2, RNF121, MFSD2A, SRSF3, KIF15, POU3F4, COPZ1, BCL11A, CTXN2, RAB11FIP4, ZSWIM9, POF1B, SHCBP1L,
SLC12A7, MED31, CRELD2, RPF2, SYNGR2, LIPK, PTPRO, MBD6, IL1R2, RPAP3, CHRNA5, DOCK11, SCN3B, TMED3, KCTD21, ZNF143, CEP120, GPR149, SCAI, C1QTNF2, CERS5, NTSR1, SH3YL1, CDH13, RNF183,
VANGL2, JCAD, LAT2, SH3RF1, PCDHGA11, MTMR9, EYA4, IGFBP3, CARTPT, DBR1, ZFP36, SCN2A, IFT22, NAA15, SLC35A1, LMAN2L, SRD5A1, GALNT14, RPL30, CDC27, SLC25A32, SELENOO, LRRC63, EBI3, KCNQ5,
B3GALNT1, TCF20, NDC1, ASB1, UBL5, KNSTRN, GGT1, TXNDC17, PTGS1, CTTNBP2NL, ODF2L, KCNK2, DDX39B, MACO1, TGFB1I1, RNF214, TMEM50A, LYPD1, CIC, SLC23A2, RXFP3, TCTN3, MID1, TMEM253, KEL,
CACFD1, CNNM1, BBS7, ADCY6, EMD, FGA, DCC, CENPM, LRFN5, PIGY, TFAP2C, GIGYF2, RAB12, DERA, BAG4, NLRC3, SARAF, KDM6B, CLEC4G, TMCO1, HPCAL4, RBM22, PPP4R2, KLK10, CHSY3,
CXADR, TAF1, GALNT18, CHFR, PIK3IP1, OR51I2, HOXD13, PITX2, CACNA1E, SSBP4, NXPH2, NPHP1, KLK5, PITPNM3, HOXB13, TENT2, KCNA5, ETFBKMT, SESTD1, ZBTB7A, ART5, TWF2, PTP4A1, PHKA1, BMP3,
CNGB3, COL25A1, SLC39A6, ABI2, CLSPN, GOLM2, POGLUT2, HOXD4, MDFI, CD36, CCND1, ZNF239, CHST6, FLRT1, LZTS3, DMBT1, KDF1, CMSS1, C6orf141, STC1, PRG3, GRB2, RAD51, DMTF1, CDO1,
SDF4, CEP89, VDR, IL1RAPL1, COPZ2, ZDHHC17, NCBP3, GSPT2, USP46, XRCC3, LCTL, HNRNPAB, ZNF235, EGR1, PLEKHN1, BRK1, ARHGDIA, BRWD3, PLIN2, NCOR1, ZFAND3, MED1, CLRN3, GFPT2, TWSG1,
ZNF496, COMMD10, BRINP3, DONSON, RPTN, ZNF628, CASP8, GALNT2, TMEM45B, TESK1, CAV2, MOS, GAP43, ALDH3B1, ZNF667, MKRN3, RPL7L1, KPRP, GPR19, EML6, GRIP1, NEURL4, METTL2A, CERS4, BZW1,
PPEF2, CBLN2, PTPN5, PSMA1, XPO5, RFC5, CMTR1, GNG2, VKORC1, SAG, LENG1, SENP8, DHX33, SLC1A2, AKT1S1, PTK2B, USF1, DOK2, DOC2A, FAM81B, SMARCA5, CD163, WDR12, CACNA1D, SLITRK1,
RTL5, PHC3, EPN2, LTK, PCSK1, PARP8, ZCCHC18, SPATA16, DDX55, TMEM44, GATAD2B, MARCO, TRIM44, BPNT1, GARNL3, CDH11, DDR2, ZNF281, DSC2, NBAS, WDR74, GBP6, RPS14, PXMP4, HS2ST1,
DYNC2H1, PSKH1, CRYBG1, MDP1, RBP3, MMP13, UTP18, CNTROB, CD5L, LINGO2, RPS6KB2, YBX3, ST6GAL2, ARL15, SLC5A7, CA5A, N4BP1, SPIDR, ZNF354A, GNG4, C10orf90, GPATCH8, LRRC69, SLC27A5, TAB2,
CHD8, FREM2, CDKN2B, CFAP299, R3HDM1, CNTN1, PLEKHM3, SENP7, ERCC8, CYB561D2, PTPN6, SLC61A1, YWHAE, CCNT2, SPAG5, FRMPD4, OXTR, GNAI2, GPRC6A, SS18L2, CMBL, PRR12, TIAL1, ERVFRD-1, P4HB,
ZFR2, FBXL7, CRYZ, LDB1, RNF180, PSORS1C2, SMARCC1, TSLIG2, CHAF1A, UBQLN2, CCSAP, GATA6, FBXO25, OPN4, TEX11, EFNA2, PTGER4, ANO9, SLC16A10, KRT17, EFCC1, VOPP1, SLC25A35, CPSF4L, LYPD8,
FAM76A, CEBPE, STARD3NL, ZNF579, PNRC1, ARFGEF3, SLC35D3, GTF2F1, CNGA4, MYO5C, ANKRD44, NPC1L1, PLB1, HCFC2, CLN8, TMPRSS7, FAM53A, ZBTB16, PLAUR, IGHMBP2, GALNT17, UTP15, FAM117B, OR2V2, PDE4B,
UGT2B17, BOK, RNF168, MICOS10, PTPRZ1, LIX1, UTP4, C16orf54, MBL2, RNF114, PSD, GTF3C1, CD300LG, BCL3, RTKN2, RPS26, CDH2, ADCYAP1
